GO term: phosphatidate cytidylyltransferase activity
Species: Pseudomonas aeruginosa PAO1
Database: Gene Ontology annotations
Description: Catalysis of the reaction: CTP + phosphatidate = diphosphate + CDP-diacylglycerol.
Identifier: GO:0004605
Synonyms: CDP-diacylglycerol synthase activity; CDP-diglyceride diphosphorylase activity; CDP-diglyceride pyrophosphorylase activity; CDP-diglyceride synthase activity
Parent terms: is a cytidylyltransferase activity
Aspect: molecular function
Evidence codes: IBA biological aspect of ancestor; IEA electronic annotation; ISS sequence or structural similarity

Genes annotated directly (1):
- cdsA (phosphatidate cytidylyltransferase): enables, IEA; ISS; IBA
